# hsa-miR-2114

Organism: Homo sapiens
Source: Harmonizome dataset TargetScan Predicted Conserved microRNA Targets
Set type: microRNA
Association: target gene-microRNA associations predicted using conserved miRNA seed sequences
Measurement: association by computational motif search

Genes (162):
UST, RUNX2, CYFIP1, WDR1, LDLRAD3, RAB22A, RPRD1A, FLT3, RCOR2, AEBP2, ZNF740, CECR2, RFWD3, RAPGEF5, TPI1, ORC2, OXSR1, GRB10, SRSF1, TRIM63, SLAMF1, OCRL, PHLPP2, CCDC117, CAPRIN1,
PEG10, NSG1, NDRG3, NCDN, ETV6, SSBP2, ANKRD13A, SCRT2, MEF2C, CACNB2, TOB1, ZEB1, PRPF40A, FOXK2, SMCO4, SH2B2, BAZ2A, SV2A, TP63, GNAQ, ZBTB20, RGL1, TMED10, EFNA5, GPATCH8,
CDC25A, AP4E1, BCL2L2, ADAR, ABL2, TXLNA, NCALD, SIK1, MALL, NIP7, METTL9, GABARAP, RPN1, NQO1, CTNND1, CPEB3, WDR5B, CSNK1G1, CPD, TCF7L1, KIF5A, SPIN1, DCAF8, RIMS3, GCNT1,
CAMK2N2, ZDHHC21, PATJ, THAP11, LINC03122, BCORL1, DCX, IPPK, DHX40, GPX3, ANK1, MBNL1, SYNPO2L, UPF1, PALM2AKAP2, SETD7, SCN3B, HIF1AN, WBP2, ANKFY1, PHOSPHO1, FAM110A, SCARF1, STIMATE, NALF2,
ZBTB34, CAMSAP3, ELFN1, FBXL19, SRGAP3, ZNF76, SLC1A2, CCDC184, DLC1, PGAP3, IER5, TENT4B, ZFHX4, UBE2R2, ANTXR2, PITX3, CALU, ARHGEF11, GATAD2A, MON1A, RAB3D, ARK2C, ALKBH5, PRMT2IP, CDK5R2,
OTUD5, RRN3, IL18BP, RPRML, RNF4, LRRC59, EFNA3, ZEB2, ZNF24, FRS2, NFIB, AGRN, FBXO46, PLAGL2, CYTH1, ING5, KPNA6, LPP, ELFN2, GIGYF1, PDE4D, UBE2L3, MAF, TANC2, RBM8A,
SH3BGRL2, TRABD2B, TTL, CYB561, MTDH, KCNA6, AAK1, VASH1, SGPL1, IGF2BP1, ANKRD52, HIC2

Link: http://www.targetscan.org/cgi-bin/targetscan/vert_70/targetscan.cgi?mirg=hsa-miR-2114
